Organism: Xenopus tropicalis
Source: Gene Ontology annotations
Aspect: biological process
Evidence codes: IEA electronic annotation

Genes annotated directly (3):
- gck (glucokinase (hexokinase 4)): acts upstream of or within, IEA
- kynu (kynureninase): acts upstream of or within, IEA
- nme2 (NME/NM23 nucleoside diphosphate kinase 2): acts upstream of or within, IEA

Further genes annotated to more specific terms (266):
g6pd, gart, taldo1, kmo, pmvk, baat, nt5c1a, prpsap2, enpp1, pde9a, LOC101732477, rpe, aldh1l1, LOC100497260, mdh1, acot11, pde9al, aldoa, gucy2dl, aspdh, dbt, aldoc, idh1, naprt, gucy1a2,
nudt15, nme9, guk1, ada.2, adss1, pgam2, acot9, macrod1, acly, acot12, slc25a12, pgk1, gmpr2, pnp, rpia, ampd1, nme7, LOC100498625, adcy6, ak4, dcakd, ATP6, xdh, gucy2c, nadk,
hkdc1l, pfkm, pgls, adk, adcy1, pde8b, nudt2, gucy1b1, far1, ampd3, mcee, hk3, hprt1, nudt4, gucy2d, ran, prps1, LOC101730829, impdh2, atp5pb, acss2, eno3, LOC100497738, gda, haao,
atp5mc3, acsl4, elovl6, gucy2f, gucy1b2, mvd, LOC101732945, prpsap1, nudt8, eno1, gmpr, LOC100496940, pkm, XB5950266, LOC116408197, LOC100490887, hmgcs1, mpp2, suclg2, nadsyn1, fignl1, adcy7, nme3, parg, ttr,
tpi1, atp5mc2, acsl3, atp5mf, LOC100496629, acsl1, mt-atp8, gmps, adcy4, urad, acss2.2, LOC100485140, urah, mri1, qprt, adcy8, tkt, atp5pf, pgd, pde4b, impdh1, ak1, acaca, elovl7, shpk,
acsm3, aldh1l2, adcy5, ido2, ahcy, ppcdc, hk1, atp5po, nmnat2, fhit, LOC116407927, nt5e, LOC105947067, ada, adsl, h6pd, ppat, elovl3, LOC100498039, pfkp, atic, nnt, nmnat1, atp5f1b, ak3,
acsl6, pde8a, uox, ada2, acot8, pank2, acacb, gfod3, sarm1, pde4a, coasy, atp5f1a, pdha1, pgm2, slc25a18, atp5pd, atp6v1b2, afmid, ahcyl2, hkdc1, pank3, LOC100497580, atp5f1c, elovl5, acsl5,
atp5mg, pank4, mtap, enoph1, LOC116408752, atp5me, gucy2g, atp6v1al, gucy1a1, elovl1, mmut, mvk, hint1, acss1, npr2, nt5dc4, bpgm, nudt17, aprt, adcy9, LOC100489435, mt-atp6, vcl, nampt, adss2,
mapda, aldob, gcdh, pde4d, pank1, acot2, LOC100145149, LOC100488333, npr1, atp5f1e, mlycd, ampd2, atp6v1a, fitm2, gpd2, acnat1, acot7, pklr, LOC100492955, idh2, adi1, papss1, mdh1b, slc25a22l, paics,
nt5c2, pfas, LOC100497423, pde4c, atp6v1b1, paics.2, pdhx, mtnap1, pgam1, macrod2, gpi, eno4, atp5f1d, gapdh, dnajc27, entpd7, prtfdc1, aprtl, prps2, slc25a13, nudt12, hmgcr, elovl4, samhd1, mthfd1,
apip, sucla2, nme4, nme6, ak2, pde2a, dlat, rbks, pdhb, ppcs, nme5, nppb, nppc, nadk2, papss2, LOC100493823

GO term: purine-containing compound metabolic process
The chemical reactions and pathways involving a purine-containing compound, i.e. any compound that contains purine or a formal derivative thereof.
Identifier: GO:0072521
Synonyms: purine and derivative metabolic process; purine-containing compound metabolism
Parent terms: is a metabolic process
Child terms with annotated genes: purine nucleobase metabolic process (15); purine nucleotide metabolic process (182); acyl-CoA metabolic process (51); coenzyme A metabolic process (11); purine nucleoside bisphosphate metabolic process (2); purine nucleoside metabolic process (19); urate metabolic process (2); purine-containing compound biosynthetic process (134); purine-containing compound catabolic process (61)
